Organism: Mus musculus
Source: Alliance of Genome Resources disease annotations
Evidence codes: IEA electronic annotation

Associated genes (1):
- Krt13 (keratin 13): implicated via orthology, IEA based on KRT13 (Hsa)

Disease: white sponge nevus 2
A white sponge nevus that has material basis in heterozygous mutation in the KRT13 gene on chromosome 17q21.
Identifier: DOID:0081288
Synonyms: KRT13-related condition; WSN2
Parent terms: is a white sponge nevus; is a autosomal dominant disease
